# Breast_Carter06_70genes

Organism: Homo sapiens
Source: GeneSigDB
Tissue: Breast
Study organism: Human
Platform: Custom cDNA Array
Source paper: PMID 16921376, GeneList1

top 70 genes with highest levels of consistent correlation with tFA in 3 cancer associated data sets removed row count

Genes (56):
ACTL6A, ASF1B, ATAD2, AURKB, CCNB1, CCNB2, CCT5, CDC20, CDC6, CDCA3, CDCA8, CEP55, CMAS, CTPS1, DHCR7, DKC1, ECT2, ELAVL1, ESPL1, EZH2, FEN1, FOXM1, H2AX, H2AZ1, HDGF,
KIF20A, KIF4A, LSM4, MAD2L1, MCM10, MCM2, MCM7, MELK, MSH6, MTCH2, NDUFAB1, NEK2, NUP205, NXT1, OIP5, PCNA, PRC1, PTTG1, RAD21, RAD51AP1, RFC4, RNASEH2A, RRM1, RRM2, TOP2A,
TPX2, TRIP13, TTK, UBE2C, UNG, ZWINT
